Pancreatic carcinoma non-resectable
Homo sapiens, DisGeNET, all sources

UMLS: C0854776
Class: Neoplastic Process

Score below 0.1, mostly text-mined (15):
CHEK1, CRP, SLC29A1, KRAS, MUC1, NOTCH3, RRM2, S100A4, ZNF35, PROM1, CIT, HPGDS, CD274, UGT1A1, MUC16
